SRSF3 (Homo sapiens): relations recorded in curated interaction databases

SRSF3 interacts with AATF (BioGRID) [PMID 31363146]; ABCF1 (DIP) [PMID 26751641]; ACTB (BioGRID) [PMID 35831314]; ADRM1 (BioGRID) [PMID 35831314]; AIRE (BioGRID) [PMID 20085707]; ANLN (BioGRID) [PMID 31586073]; AP2A1 (DIP) [PMID 26751641]; APP (BioGRID) [PMID 21832049]; AQR (BioGRID) [PMID 33961781]; ARIH2 (BioGRID) [PMID 31253590]; ATF1 (BioGRID) [PMID 29884807]; ATP6V0A1 (BioGRID) [PMID 22939629]; ATP6V1E1 (BioGRID) [PMID 22939629]; AURKB (BioGRID) [PMID 31586073]; BAG1 (BioGRID) [PMID 34428256]; BIRC3 (BioGRID) [PMID 30948266]; BMI1 (IntAct/BioGRID) [PMID 34316702]; BRD4 (BioGRID) [PMID 31239290]; BRIX1 (BioGRID) [PMID 33961781]; BTF3 (BioGRID) [PMID 33644029]; BTRC (BioGRID) [PMID 36199071]; BUD31 (BioGRID) [PMID 22939629, 33961781]; C19orf53 (DIP) [PMID 26751641]; CAND1 (IntAct/BioGRID) [PMID 21145461]; CAPZA1 (BioGRID) [PMID 35831314].
SRSF3 interacts with CAPZB (BioGRID) [PMID 35831314]; CARM1 (BioGRID) [PMID 35831314]; CASC3 (BioGRID) [PMID 33961781]; CCDC12 (BioGRID) [PMID 33961781]; CCDC6 (BioGRID) [PMID 35831314]; CCDC9 (BioGRID) [PMID 33961781]; CCNF (BioGRID) [PMID 33729478, 36114006]; CCNL1 (IntAct) [PMID 18216018]; CCNL2 (IntAct) [PMID 18216018]; CCT8 (BioGRID) [PMID 35831314]; CD81 (BioGRID) [PMID 23463506]; CDC40 (BioGRID) [PMID 33961781]; CDK13 (BioGRID) [PMID 33961781]; CEP170 (IntAct) [PMID 35709258]; CEP192 (IntAct) [PMID 35709258]; CEP250 (BioGRID) [PMID 23443559]; CEP63 (IntAct) [PMID 35709258]; CFTR (IntAct) [PMID 29924966]; CHD1 (DIP/BioGRID/HPRD) [PMID 12890497, 26751641]; CHD3 (BioGRID) [PMID 28977666]; CHD4 (BioGRID) [PMID 28977666]; CHMP4B (BioGRID) [PMID 31586073]; CIC (BioGRID) [PMID 29844126]; CIRBP (IntAct/BioGRID) [PMID 32296183]; CIT (BioGRID) [PMID 31586073].
SRSF3 interacts with CLK1 (IntAct/BioGRID) [PMID 12890497, 32296183, 33961781, 34133714]; CLK2 (IntAct/BioGRID) [PMID 32296183, 33961781]; CLK3 (IntAct/BioGRID) [PMID 32296183, 33961781]; CNNM3 (IntAct/BioGRID) [PMID 32296183]; COP1 (BioGRID) [PMID 37689310]; COPA (BioGRID) [PMID 26344197]; COPB2 (DIP) [PMID 26751641]; COPE (BioGRID) [PMID 26344197]; COPS5 (IntAct/BioGRID) [PMID 21145461]; CPSF4 (BioGRID) [PMID 33961781]; CRBN (BioGRID) [PMID 26990986]; CRNKL1 (BioGRID) [PMID 33961781]; CSDE1 (BioGRID) [PMID 35831314]; CTBP1 (IntAct) [PMID 31041561]; CTCF (BioGRID) [PMID 33961781]; CTPS2 (BioGRID) [PMID 35831314]; CUL1 (IntAct/BioGRID) [PMID 21145461]; CUL2 (IntAct/BioGRID) [PMID 21145461]; CUL3 (IntAct/BioGRID) [PMID 21145461]; CUL4A (IntAct/BioGRID) [PMID 21145461]; CUL4B (IntAct/BioGRID) [PMID 21145461, 28225217]; CUL5 (IntAct/BioGRID) [PMID 21145461]; CUL7 (BioGRID) [PMID 24711643]; CYLD (BioGRID) [PMID 27591049]; DAP3 (BioGRID) [PMID 33961781].
SRSF3 interacts with DDRGK1 (BioGRID) [PMID 32807901]; DDX17 (BioGRID) [PMID 22939629]; DDX18 (BioGRID) [PMID 22939629]; DDX21 (BioGRID) [PMID 33961781]; DDX24 (DIP) [PMID 26751641]; DDX28 (BioGRID) [PMID 33961781]; DDX41 (IntAct) [PMID 25920683]; DDX47 (BioGRID) [PMID 26344197]; DHX15 (BioGRID) [PMID 22939629]; DHX30 (BioGRID) [PMID 33961781]; DHX36 (BioGRID) [PMID 33961781]; DHX9 (DIP/BioGRID) [PMID 22939629, 26751641]; DKC1 (BioGRID) [PMID 33961781]; DOT1L (BioGRID) [PMID 35850772]; DUX4 (IntAct/BioGRID) [PMID 26816005]; DYNC1H1 (BioGRID) [PMID 35831314]; DYNC1LI1 (BioGRID) [PMID 35831314]; DYRK1A (BioGRID) [PMID 30773093]; ECT2 (BioGRID) [PMID 31586073]; EED (BioGRID) [PMID 24457600]; EFTUD2 (BioGRID) [PMID 28515276]; EIF3B (BioGRID) [PMID 27381497]; EIF3G (BioGRID) [PMID 27381497]; EIF4A3 (IntAct/BioGRID) [PMID 22939629, 23084401, 33961781]; EIF4B (BioGRID) [PMID 29228324, 35831314].
SRSF3 interacts with EIF4E (BioGRID) [PMID 27381497]; EIF4G1 (BioGRID) [PMID 27381497]; EIF4H (BioGRID) [PMID 22939629]; ELAVL1 (BioGRID) [PMID 22939629]; ELAVL2 (BioGRID) [PMID 33961781]; ELOB (BioGRID) [PMID 35831314]; ESR1 (IntAct/BioGRID) [PMID 21182205]; ESS2 (BioGRID) [PMID 33961781]; EWSR1 (BioGRID) [PMID 24999758, 29884807]; EXOSC6 (BIND/BioGRID/HPRD) [PMID 15231747]; EZH2 (BioGRID) [PMID 24457600]; FAM120A (BioGRID) [PMID 33961781]; FAM3C (BioGRID) [PMID 22939629]; FASTKD2 (BioGRID) [PMID 33961781]; FBXO38 (BioGRID) [PMID 30804394]; FGF11 (BioGRID) [PMID 28027390]; FMR1 (IntAct) [PMID 32525608]; FN1 (IntAct/BioGRID) [PMID 19738201]; FOLR1 (BioGRID) [PMID 34185411]; FOXA1 (BioGRID) [PMID 30572598]; FTSJ3 (BioGRID) [PMID 33961781]; FUBP1 (BioGRID) [PMID 22939629]; FUS (BioGRID) [PMID 29884807]; FYTTD1 (BioGRID) [PMID 33961781]; G3BP1 (BioGRID) [PMID 26777405].
SRSF3 interacts with GABARAP (IntAct) [PMID 20562859]; GABARAPL1 (IntAct) [PMID 20562859]; GABARAPL2 (IntAct) [PMID 20562859]; GADD45GIP1 (BioGRID) [PMID 33961781]; GCN1 (BioGRID) [PMID 22939629]; GEMIN2 (HPRD) [PMID 9447963]; GEMIN5 (BioGRID) [PMID 35831314]; GLYR1 (BioGRID) [PMID 33961781]; GNB2 (BioGRID) [PMID 37689310]; GNL2 (BioGRID) [PMID 33961781]; GRSF1 (BioGRID) [PMID 32877691]; GSK3A (BioGRID) [PMID 27684187]; GSPT1 (BioGRID) [PMID 35831314]; H4C1 (BioGRID) [PMID 30804502]; H4C11 (BioGRID) [PMID 30804502]; H4C12 (BioGRID) [PMID 30804502]; H4C13 (BioGRID) [PMID 30804502]; H4C14 (BioGRID) [PMID 30804502]; H4C15 (BioGRID) [PMID 30804502]; H4C16 (BioGRID) [PMID 30804502]; H4C2 (BioGRID) [PMID 30804502]; H4C3 (BioGRID) [PMID 30804502]; H4C4 (BioGRID) [PMID 30804502]; H4C5 (BioGRID) [PMID 30804502]; H4C6 (BioGRID) [PMID 30804502].
SRSF3 interacts with H4C8 (BioGRID) [PMID 30804502]; H4C9 (BioGRID) [PMID 30804502]; HDAC6 (BioGRID) [PMID 35676659]; HDGF (IntAct/BioGRID) [PMID 21907836]; HEATR1 (BioGRID) [PMID 26344197]; HEATR6 (BioGRID) [PMID 35831314]; HMGB1 (IntAct/BioGRID) [PMID 29721183, 31694235]; HNRNPA0 (BioGRID) [PMID 22939629]; HNRNPA1 (BioGRID) [PMID 34079125]; HNRNPA2B1 (BioGRID) [PMID 22939629]; HNRNPC (BioGRID) [PMID 33961781]; HNRNPDL (BioGRID) [PMID 22939629]; HNRNPF (BioGRID) [PMID 35831314]; HNRNPK (BIND/IntAct/BioGRID/HPRD) [PMID 10809782, 32296183, 35831314]; HNRNPL (BioGRID) [PMID 28611215, 33961781]; HNRNPM (BioGRID) [PMID 22939629]; HNRNPR (BioGRID) [PMID 33961781]; HNRNPU (BioGRID) [PMID 22939629]; HSPA5 (BioGRID) [PMID 35831314]; HSPA8 (BioGRID) [PMID 32687490]; HSPB1 (BioGRID) [PMID 35831314]; HSPH1 (BioGRID) [PMID 35831314]; HUWE1 (BioGRID) [PMID 25147182]; ICAM1 (BioGRID) [PMID 23463506]; IFIT3 (IntAct) [PMID 21642987].
SRSF3 interacts with IGF2BP2 (BioGRID) [PMID 33961781]; IGSF8 (BioGRID) [PMID 23463506]; IK (BioGRID) [PMID 22939629]; IL7R (BioGRID) [PMID 23151878]; ILF2 (BioGRID) [PMID 22939629]; ILF3 (BioGRID) [PMID 22939629]; IMPDH2 (BioGRID) [PMID 35831314]; INS (BioGRID) [PMID 32457219]; IPO5 (BioGRID) [PMID 35831314]; ISG15 (BioGRID) [PMID 33024031]; ITFG1 (BioGRID) [PMID 25437307]; JUN (IntAct) [PMID 25609649]; KATNA1 (IntAct/BioGRID) [PMID 26496610]; KCMF1 (BioGRID) [PMID 29511261]; KDM1A (IntAct/DIP) [PMID 26751641]; KHDRBS1 (BioGRID) [PMID 26344197]; KIF14 (BioGRID) [PMID 31586073]; KIF20A (BioGRID) [PMID 31586073]; KIF23 (BioGRID) [PMID 31586073]; KIF2A (DIP) [PMID 26751641]; KLC1 (BioGRID) [PMID 35831314]; KRI1 (BioGRID) [PMID 33961781]; KRR1 (BioGRID) [PMID 33961781]; L1TD1 (IntAct) [PMID 25702638]; LARP1 (BioGRID) [PMID 33961781, 35831314].
SRSF3 interacts with LARP1B (BioGRID) [PMID 33961781]; LARP4 (BioGRID) [PMID 33961781]; LARP7 (BioGRID) [PMID 33961781]; LIN28A (IntAct) [PMID 34816099]; LMNA (BioGRID) [PMID 25948554, 32344865]; LNX1 (IntAct/BioGRID) [PMID 32296183]; LRRK2 (IntAct) [PMID 31046837]; LSM2 (BioGRID) [PMID 34133714]; MAGOH (IntAct/BioGRID) [PMID 23084401]; MAGOHB (BioGRID) [PMID 33961781]; MALSU1 (BioGRID) [PMID 33961781]; MAP1LC3A (IntAct) [PMID 20562859]; MAPT (IntAct) [PMID 26269332, 35063084]; MATR3 (BioGRID) [PMID 26344197, 29511296]; MBD5 (BioGRID) [PMID 36180891]; MBD6 (BioGRID) [PMID 36180891]; MCAT (BioGRID) [PMID 33961781]; MCM2 (BioGRID) [PMID 25963833]; MED19 (IntAct) [PMID 15175163]; MED29 (IntAct) [PMID 15175163]; MEN1 (BioGRID) [PMID 35850772]; MEPCE (BioGRID) [PMID 17643375, 29845934, 33961781]; METTL14 (IntAct/BioGRID) [PMID 29507755, 36597993]; METTL17 (BioGRID) [PMID 32877691]; MICALL2 (BioGRID) [PMID 36307841].
SRSF3 interacts with MKI67 (IntAct/BioGRID) [PMID 26949251]; MKRN1 (BioGRID) [PMID 33961781]; MKRN2 (BioGRID) [PMID 33961781]; MOV10 (BioGRID) [PMID 33961781]; MRM3 (BioGRID) [PMID 33961781]; MRPL1 (BioGRID) [PMID 33961781]; MRPL10 (BioGRID) [PMID 33961781]; MRPL11 (BioGRID) [PMID 33961781]; MRPL13 (BioGRID) [PMID 33961781]; MRPL15 (BioGRID) [PMID 33961781]; MRPL16 (BioGRID) [PMID 33961781]; MRPL17 (BioGRID) [PMID 33961781]; MRPL18 (BioGRID) [PMID 33961781]; MRPL19 (BioGRID) [PMID 33961781]; MRPL2 (BioGRID) [PMID 33961781]; MRPL20 (BioGRID) [PMID 33961781]; MRPL21 (BioGRID) [PMID 33961781]; MRPL24 (BioGRID) [PMID 33961781]; MRPL27 (BioGRID) [PMID 33961781]; MRPL28 (BioGRID) [PMID 33961781]; MRPL3 (BioGRID) [PMID 33961781]; MRPL30 (BioGRID) [PMID 33961781]; MRPL32 (BioGRID) [PMID 33961781]; MRPL35 (BioGRID) [PMID 33961781]; MRPL38 (BioGRID) [PMID 33961781].
SRSF3 interacts with MRPL39 (BioGRID) [PMID 33961781]; MRPL4 (BioGRID) [PMID 33961781]; MRPL40 (BioGRID) [PMID 33961781]; MRPL41 (BioGRID) [PMID 33961781]; MRPL42 (BioGRID) [PMID 33961781]; MRPL45 (BioGRID) [PMID 33961781]; MRPL47 (BioGRID) [PMID 33961781]; MRPL48 (BioGRID) [PMID 33961781]; MRPL49 (BioGRID) [PMID 33961781]; MRPL50 (BioGRID) [PMID 33961781]; MRPL51 (BioGRID) [PMID 33961781]; MRPL52 (BioGRID) [PMID 33961781]; MRPL55 (BioGRID) [PMID 33961781]; MRPL57 (BioGRID) [PMID 33961781]; MRPL58 (BioGRID) [PMID 22939629]; MRPL9 (BioGRID) [PMID 33961781]; MRPS10 (BioGRID) [PMID 33961781]; MRPS11 (BioGRID) [PMID 33961781]; MRPS15 (BioGRID) [PMID 33961781]; MRPS18A (BioGRID) [PMID 33961781]; MRPS18B (BioGRID) [PMID 33961781]; MRPS18C (BioGRID) [PMID 33961781]; MRPS2 (BioGRID) [PMID 33961781]; MRPS21 (BioGRID) [PMID 33961781]; MRPS22 (BioGRID) [PMID 33961781].
SRSF3 interacts with MRPS23 (BioGRID) [PMID 33961781]; MRPS24 (BioGRID) [PMID 33961781]; MRPS25 (BioGRID) [PMID 33961781]; MRPS26 (BioGRID) [PMID 33961781]; MRPS27 (BioGRID) [PMID 33961781]; MRPS28 (BioGRID) [PMID 33961781]; MRPS30 (BioGRID) [PMID 33961781]; MRPS31 (BioGRID) [PMID 33961781]; MRPS33 (BioGRID) [PMID 33961781]; MRPS34 (BioGRID) [PMID 33961781]; MRPS35 (BioGRID) [PMID 33961781]; MRPS5 (BioGRID) [PMID 33961781]; MRPS7 (BioGRID) [PMID 33961781]; MRPS9 (BioGRID) [PMID 33961781]; MTERF3 (BioGRID) [PMID 32877691, 33961781]; MTHFD1 (DIP) [PMID 26751641]; MTMR2 (BioGRID) [PMID 28675297]; MYC (BioGRID) [PMID 29467282, 35013218, 36424410]; MYCN (BioGRID) [PMID 35013218]; NAA40 (BioGRID) [PMID 33916271]; NCBP3 (IntAct/BioGRID) [PMID 32960270, 33961781]; NCL (BioGRID) [PMID 27049334]; NDN (IntAct/BioGRID) [PMID 32529326]; NFIA (BioGRID) [PMID 22939629]; NFX1 (BioGRID) [PMID 17267499].
SRSF3 interacts with NGRN (BioGRID) [PMID 33961781]; NHLRC2 (BioGRID) [PMID 31594818]; NIP7 (BioGRID) [PMID 33961781]; NIPSNAP2 (DIP) [PMID 26751641]; NKRF (BioGRID) [PMID 33961781]; NLE1 (BioGRID) [PMID 33961781]; NOA1 (BioGRID) [PMID 33961781]; NOP2 (BioGRID) [PMID 26344197]; NR2C2 (BioGRID) [PMID 30463901]; NUMA1 (BioGRID) [PMID 35831314]; NUP35 (BioGRID) [PMID 32344865]; NUP43 (BioGRID) [PMID 32344865]; NXF1 (IntAct/BioGRID/HPRD) [PMID 17036044, 34133714]; OBSL1 (BioGRID) [PMID 24711643]; ODF2 (IntAct) [PMID 35709258]; OTUB1 (BioGRID) [PMID 35831314]; PABPC1 (BioGRID) [PMID 27381497]; PABPC4L (BioGRID) [PMID 33961781]; PAK4 (IntAct) [PMID 29100370]; PAN2 (BioGRID) [PMID 23398456]; PCBP1 (IntAct/BioGRID/HPRD) [PMID 16713569, 27684187, 35102251]; PCBP2 (IntAct/HPRD) [PMID 17183366]; PCBP3 (IntAct/BioGRID) [PMID 32296183, 34133714]; PCDHB14 (IntAct/BioGRID) [PMID 32296183]; PCNA (BioGRID) [PMID 35831314].
SRSF3 interacts with PGRMC1 (BioGRID) [PMID 22939629]; PHAX (BioGRID) [PMID 33961781]; PHB1 (BioGRID) [PMID 27025967]; PIH1D1 (BioGRID) [PMID 28515276]; PLCB4 (DIP) [PMID 26751641]; PLEKHA2 (BioGRID) [PMID 19786618]; PLEKHA4 (BioGRID) [PMID 31091453]; PNN (BioGRID) [PMID 33961781]; POP1 (BioGRID) [PMID 33961781]; POU5F1 (BioGRID) [PMID 21151833]; PPHLN1 (BioGRID) [PMID 33961781]; PPIE (BioGRID) [PMID 27684187]; PPIG (BioGRID) [PMID 33961781]; PPIH (BioGRID) [PMID 35831314]; PPP1CB (BioGRID) [PMID 35831314]; PPP1CC (BioGRID) [PMID 30344098]; PRC1 (BioGRID) [PMID 31586073]; PRDM15 (BioGRID) [PMID 33961781]; PRDX1 (DIP) [PMID 26751641]; PRKN (BioGRID) [PMID 24244333]; PRKRA (BioGRID) [PMID 33961781]; PRP4K (BioGRID) [PMID 33961781]; PRPF31 (IntAct/BioGRID) [PMID 32296183]; PRPF38A (IntAct/BioGRID) [PMID 22365833, 27173435]; PRPF8 (BioGRID) [PMID 28515276].
SRSF3 interacts with PRR3 (BioGRID) [PMID 33961781]; PSMD3 (BioGRID) [PMID 35831314]; PSME3 (BioGRID) [PMID 35831314]; PTBP1 (BioGRID) [PMID 34133714]; PTCD1 (BioGRID) [PMID 33961781]; PTCD3 (BioGRID) [PMID 33961781]; PTPN6 (BioGRID) [PMID 28675297]; PUM3 (BioGRID) [PMID 33961781]; PURA (BioGRID) [PMID 33961781]; PUSL1 (BioGRID) [PMID 33961781]; PXN (BIND) [PMID 15163412]; RAD50 (BioGRID) [PMID 35831314]; RALY (BioGRID) [PMID 33961781]; RAN (IntAct) [PMID 29748336]; RBBP6 (BioGRID) [PMID 33961781]; RBM19 (BioGRID) [PMID 33961781]; RBM22 (BioGRID) [PMID 33961781]; RBM28 (BioGRID) [PMID 33961781]; RBM3 (IntAct/BioGRID) [PMID 32296183, 34133714]; RBM39 (BioGRID) [PMID 28302793]; RBM45 (IntAct/BioGRID) [PMID 26979993]; RBM7 (BioGRID/HPRD) [PMID 12634307]; RBM8A (IntAct) [PMID 23084401]; RBMS1 (BioGRID) [PMID 33961781]; RBMS2 (BioGRID) [PMID 22939629].
SRSF3 interacts with RBMX (IntAct/BioGRID) [PMID 32296183, 34133714, 35831314]; RBMXL1 (BioGRID) [PMID 33961781]; RBMY1A1 (HPRD) [PMID 10823932]; RBMY1C (HPRD) [PMID 10823932]; RC3H1 (BioGRID) [PMID 30209976]; RC3H2 (BioGRID) [PMID 30209976]; RECQL4 (BioGRID) [PMID 29229926]; REST (BioGRID) [PMID 27976729]; RICTOR (BioGRID) [PMID 35973513]; RIOK1 (BioGRID) [PMID 21081503]; RNF113A (BioGRID) [PMID 35819319]; RNF123 (BioGRID) [PMID 29676528]; RNF2 (BioGRID) [PMID 24457600]; RNF31 (BioGRID) [PMID 27545878]; RNF43 (BioGRID) [PMID 35676246]; RNPS1 (IntAct/BioGRID) [PMID 32296183]; RO60 (BioGRID) [PMID 33961781]; RPL17 (BioGRID) [PMID 33961781]; RPL26L1 (BioGRID) [PMID 33961781]; RPL7A (BioGRID) [PMID 33961781]; RPL9 (IntAct/BioGRID) [PMID 26344197, 32296183]; RPL9P7 (IntAct/BioGRID) [PMID 26344197, 32296183]; RPL9P8 (IntAct/BioGRID) [PMID 26344197, 32296183]; RPP25 (BioGRID) [PMID 33961781]; RPP25L (BioGRID) [PMID 33961781].
SRSF3 interacts with RPS13 (BioGRID) [PMID 33961781]; RPS15 (BioGRID) [PMID 33961781]; RPS3A (BioGRID) [PMID 33961781]; RPUSD3 (BioGRID) [PMID 33961781]; RPUSD4 (BioGRID) [PMID 33961781]; RRP12 (BioGRID) [PMID 33961781]; RRS1 (BioGRID) [PMID 33961781]; RSL1D1 (BioGRID) [PMID 33961781]; S100A9 (BioGRID) [PMID 22939629]; SAP18 (BioGRID) [PMID 22939629]; SCAF1 (BioGRID) [PMID 33961781]; SCAF11 (BioGRID/HPRD) [PMID 9447963]; SDCBP (IntAct/BioGRID) [PMID 32296183]; SEC23B (BioGRID) [PMID 22939629]; SEPTIN2 (BioGRID) [PMID 22939629]; SF3A2 (IntAct/BioGRID) [PMID 17332742]; SF3A3 (BioGRID) [PMID 33961781]; SF3B1 (BioGRID) [PMID 33961781]; SF3B2 (BioGRID) [PMID 33961781]; SF3B4 (BioGRID) [PMID 33961781]; SFPQ (DIP/BioGRID) [PMID 22939629, 26751641]; SFXN2 (BioGRID) [PMID 22939629]; SHTN1 (BioGRID) [PMID 35831314]; SIRT7 (BioGRID) [PMID 22586326]; SLC3A2 (BioGRID) [PMID 26344197].
SRSF3 interacts with SLFN11 (BioGRID) [PMID 33863777]; SLK (BioGRID) [PMID 35831314]; SMC2 (DIP) [PMID 26751641]; SMN1 (BioGRID) [PMID 19928837]; SMN2 (BioGRID) [PMID 19928837]; SMS (BioGRID) [PMID 35831314]; SMU1 (BioGRID) [PMID 22939629]; SNAI1 (BioGRID) [PMID 29331416]; SND1 (BioGRID) [PMID 22939629]; SNRNP40 (BioGRID) [PMID 37689310]; SNRNP70 (IntAct/BioGRID) [PMID 18559666, 26344197, 29802200]; SNRPA (BioGRID) [PMID 34133714]; SNW1 (IntAct/BioGRID) [PMID 20467437]; SPG7 (BioGRID) [PMID 22939629]; SREK1 (BioGRID/HPRD) [PMID 11991645, 14559993]; SRPK1 (IntAct/BioGRID/HPRD) [PMID 8208298, 23602568, 33961781]; SRPK2 (IntAct/BioGRID) [PMID 9472028, 23602568, 26167880, 33961781]; SRPK3 (IntAct/BioGRID) [PMID 23602568]; SRRM1 (BioGRID) [PMID 10809668, 16159877, 33961781]; SRRM2 (BioGRID) [PMID 33961781]; SRSF1 (BioGRID) [PMID 26344197, 33961781]; SRSF10 (BioGRID) [PMID 33961781]; SRSF11 (BioGRID) [PMID 22939629]; SRSF12 (BioGRID) [PMID 33961781]; SRSF2 (IntAct/BioGRID) [PMID 22365833].
SRSF3 interacts with SRSF4 (BioGRID) [PMID 33961781]; SRSF5 (IntAct/BioGRID) [PMID 27173435, 33961781]; SRSF6 (IntAct/BioGRID) [PMID 26344197, 27173435, 33961781]; SRSF7 (BioGRID) [PMID 26344197, 33961781]; SRSF8 (IntAct/BioGRID) [PMID 32296183, 34133714]; SRSF9 (BioGRID) [PMID 26344197]; STAU1 (BioGRID) [PMID 30948266]; STAU2 (BioGRID) [PMID 33961781]; STYX (BioGRID) [PMID 28675297]; SUPV3L1 (BioGRID) [PMID 33961781]; SUZ12 (BioGRID) [PMID 24457600]; SYNCRIP (BioGRID) [PMID 22939629, 33961781]; TADA2A (BioGRID) [PMID 20508642]; TAP1 (BioGRID) [PMID 22939629]; THAP12 (BioGRID) [PMID 33961781]; THRAP3 (BioGRID) [PMID 33961781]; TIA1 (BioGRID) [PMID 22939629, 27381497]; TIMM17A (BioGRID) [PMID 22939629]; TMEM126A (BioGRID) [PMID 22939629]; TMEM14B (BioGRID) [PMID 22939629]; TMEM177 (BioGRID) [PMID 22939629]; TNF (BioGRID) [PMID 27545878]; TNIP2 (BioGRID) [PMID 27609421]; TOMM7 (BioGRID) [PMID 22939629]; TRA2A (BioGRID) [PMID 26344197].
SRSF3 interacts with TRA2B (IntAct/BioGRID) [PMID 22365833, 22939629, 26344197, 33961781]; TRIM25 (BioGRID) [PMID 29117863]; TRIM28 (BioGRID) [PMID 35831314]; TRIM31 (BioGRID) [PMID 34650049]; TRIM37 (BioGRID) [PMID 33194618]; TRIM58 (BioGRID) [PMID 34954155]; TRIM67 (BioGRID) [PMID 36215168]; TRMT112 (BioGRID) [PMID 22939629]; TRUB2 (BioGRID) [PMID 32877691, 33961781]; TSN (BioGRID) [PMID 35831314]; TSNAX (BioGRID) [PMID 35831314]; U2AF1 (IntAct/BioGRID) [PMID 18559666, 32296183]; U2AF2 (IntAct/BioGRID) [PMID 22939629, 26641092, 32296183]; UBE2A (BioGRID) [PMID 28031328]; UFL1 (BioGRID) [PMID 32807901]; UPF1 (BioGRID) [PMID 33961781]; UQCRFS1 (BioGRID) [PMID 22939629]; UQCRFS1P1 (BioGRID) [PMID 22939629]; USP14 (BioGRID) [PMID 30425250]; USP39 (BioGRID) [PMID 22939629]; USP5 (BioGRID) [PMID 35831314]; UTP14A (BioGRID) [PMID 22939629]; UTP23 (BioGRID) [PMID 33961781]; VASN (BioGRID) [PMID 22939629]; VCP (BioGRID) [PMID 23383273].
SRSF3 interacts with VRK1 (BioGRID) [PMID 28927264]; WDR43 (BioGRID) [PMID 33961781]; WDR75 (BioGRID) [PMID 33961781]; WDR76 (BioGRID) [PMID 31353912]; WWOX (BioGRID) [PMID 24550385]; WWP1 (BioGRID) [PMID 35264565]; WWP2 (BioGRID) [PMID 31048545]; XAB2 (BioGRID) [PMID 33961781]; XRCC6 (BioGRID) [PMID 30585729]; XRN2 (DIP) [PMID 26751641]; YARS2 (BioGRID) [PMID 33961781]; YBX1 (BioGRID) [PMID 33961781]; YBX3 (BioGRID) [PMID 33961781]; YTHDC1 (BioGRID) [PMID 33961781]; YWHAB (IntAct/BioGRID/HPRD) [PMID 15324660, 17353931]; YWHAG (IntAct/BioGRID/HPRD) [PMID 15324660, 17353931]; YWHAQ (IntAct/BioGRID/HPRD) [PMID 15324660, 17353931]; ZC3H11A (BioGRID) [PMID 33961781]; ZC3H14 (BioGRID) [PMID 33961781]; ZC3H18 (IntAct/BioGRID) [PMID 29298432, 33961781]; ZC3HAV1 (BioGRID) [PMID 33961781]; ZCCHC3 (BioGRID) [PMID 33961781]; ZCCHC9 (BioGRID) [PMID 33961781]; ZCRB1 (BioGRID) [PMID 33961781]; ZFR (BioGRID) [PMID 33961781].
SRSF3 interacts with ZNF22 (BioGRID) [PMID 33961781]; ZNF326 (BioGRID) [PMID 33961781]; ZNF454 (BioGRID) [PMID 22939629]; ZNF574 (BioGRID) [PMID 33961781]; ZNF746 (BioGRID) [PMID 25315684]; ZNF771 (BioGRID) [PMID 33961781]; ZNF777 (BioGRID) [PMID 33961781]; ZRANB1 (BioGRID) [PMID 35944360].
SRSF3 is in a complex with ACIN1 (CORUM) [PMID 12226669]; ALYREF (CORUM) [PMID 12226669]; AQR (CORUM) [PMID 12226669]; BCAS2 (CORUM) [PMID 12226669]; BUD13 (CORUM) [PMID 12226669]; BUD31 (CORUM) [PMID 12226669]; CACTIN (CORUM) [PMID 12226669]; CD2BP2 (CORUM) [PMID 12226669]; CDC40 (CORUM) [PMID 12226669]; CDC5L (CORUM) [PMID 12226669]; CDK12 (CORUM) [PMID 12226669]; CFAP20 (CORUM) [PMID 12226669]; CIRBP (CORUM) [PMID 12226669]; CPSF6 (CORUM) [PMID 12226669]; CRNKL1 (CORUM) [PMID 12226669]; CTNNBL1 (CORUM) [PMID 12226669]; CWC15 (CORUM) [PMID 12226669]; CWC22 (CORUM) [PMID 12226669]; DDX17 (CORUM) [PMID 12226669]; DDX23 (CORUM) [PMID 12226669]; DDX39B (CORUM) [PMID 12226669]; DDX3X (CORUM) [PMID 12226669]; DDX41 (CORUM) [PMID 12226669]; DDX46 (CORUM) [PMID 12226669]; DDX5 (CORUM) [PMID 12226669].
SRSF3 is in a complex with DHX15 (CORUM) [PMID 12226669]; DHX16 (CORUM) [PMID 12226669]; DHX38 (CORUM) [PMID 12226669]; DHX8 (CORUM) [PMID 12226669]; DHX9 (CORUM) [PMID 12226669]; DNAJC8 (CORUM) [PMID 12226669]; EFTUD2 (CORUM) [PMID 12226669]; EIF4A3 (CORUM) [PMID 12226669]; ESS2 (CORUM) [PMID 12226669]; HTATSF1 (CORUM) [PMID 12226669]; IGF2BP3 (CORUM) [PMID 12226669]; IK (CORUM) [PMID 12226669]; ISY1 (CORUM) [PMID 12226669]; LSM2 (CORUM) [PMID 12226669]; LSM3 (CORUM) [PMID 12226669]; LSM4 (CORUM) [PMID 12226669]; LSM6 (CORUM) [PMID 12226669]; LSM7 (CORUM) [PMID 12226669]; LUC7L3 (CORUM) [PMID 12226669]; MAGOH (CORUM) [PMID 12226669]; MFAP1 (CORUM) [PMID 12226669]; MOV10 (CORUM) [PMID 12226669]; MTREX (CORUM) [PMID 12226669]; NCBP1 (CORUM) [PMID 12226669]; NCBP2 (CORUM) [PMID 12226669].
SRSF3 is in a complex with NUDT21 (CORUM) [PMID 12226669]; PABPC1 (CORUM) [PMID 12226669]; PAXBP1 (CORUM) [PMID 12226669]; PLRG1 (CORUM) [PMID 12226669]; PPIE (CORUM) [PMID 12226669]; PPIH (CORUM) [PMID 12226669]; PPIL1 (CORUM) [PMID 12226669]; PPIL2 (CORUM) [PMID 12226669]; PPIL3 (CORUM) [PMID 12226669]; PPM1G (CORUM) [PMID 12226669]; PPWD1 (CORUM) [PMID 12226669]; PRP4K (CORUM) [PMID 12226669]; PRPF18 (CORUM) [PMID 12226669]; PRPF19 (CORUM) [PMID 12226669]; PRPF3 (CORUM) [PMID 12226669]; PRPF31 (CORUM) [PMID 12226669]; PRPF4 (CORUM) [PMID 12226669]; PRPF40A (CORUM) [PMID 12226669]; PRPF6 (CORUM) [PMID 12226669]; PRPF8 (CORUM) [PMID 12226669]; PUF60 (CORUM) [PMID 12226669]; RBM15 (CORUM) [PMID 12226669]; RBM17 (CORUM) [PMID 12226669]; RBM22 (CORUM) [PMID 12226669]; RBM25 (CORUM) [PMID 12226669].
SRSF3 is in a complex with RBM39 (CORUM) [PMID 12226669]; RBM8A (CORUM) [PMID 12226669]; RNPS1 (CORUM) [PMID 12226669]; SART1 (CORUM) [PMID 12226669]; SF1 (CORUM) [PMID 12226669]; SF3A1 (CORUM) [PMID 12226669]; SF3A2 (CORUM) [PMID 12226669]; SF3A3 (CORUM) [PMID 12226669]; SF3B1 (CORUM) [PMID 12226669]; SF3B2 (CORUM) [PMID 12226669]; SF3B3 (CORUM) [PMID 12226669]; SF3B4 (CORUM) [PMID 12226669]; SF3B6 (CORUM) [PMID 12226669]; SLU7 (CORUM) [PMID 12226669]; SMNDC1 (CORUM) [PMID 12226669]; SMU1 (CORUM) [PMID 12226669]; SNRNP200 (CORUM) [PMID 12226669]; SNRNP27 (CORUM) [PMID 12226669]; SNRNP40 (CORUM) [PMID 12226669]; SNRNP70 (CORUM) [PMID 12226669]; SNRPA (CORUM) [PMID 12226669]; SNRPA1 (CORUM) [PMID 12226669]; SNRPB (CORUM) [PMID 12226669]; SNRPB2 (CORUM) [PMID 12226669]; SNRPC (CORUM) [PMID 12226669].
SRSF3 is in a complex with SNRPD1 (CORUM) [PMID 12226669]; SNRPD2 (CORUM) [PMID 12226669]; SNRPD3 (CORUM) [PMID 12226669]; SNRPE (CORUM) [PMID 12226669]; SNRPF (CORUM) [PMID 12226669]; SNRPG (CORUM) [PMID 12226669]; SNU13 (CORUM) [PMID 12226669]; SNW1 (CORUM) [PMID 12226669]; SPEN (CORUM) [PMID 12226669]; SRRM1 (CORUM) [PMID 12226669]; SRRM2 (CORUM) [PMID 12226669]; SRRT (CORUM) [PMID 12226669]; SRSF1 (CORUM) [PMID 12226669]; SRSF11 (CORUM) [PMID 12226669]; SRSF2 (CORUM) [PMID 12226669]; SRSF4 (CORUM) [PMID 12226669]; SRSF5 (CORUM) [PMID 12226669]; SRSF6 (CORUM) [PMID 12226669]; SRSF7 (CORUM) [PMID 12226669]; SRSF9 (CORUM) [PMID 12226669]; SYF2 (CORUM) [PMID 12226669]; TCERG1 (CORUM) [PMID 12226669]; TFIP11 (CORUM) [PMID 12226669]; THOC1 (CORUM) [PMID 12226669]; THOC2 (CORUM) [PMID 12226669].
SRSF3 is in a complex with THOC3 (CORUM) [PMID 12226669]; THOC5 (CORUM) [PMID 12226669]; THOC6 (CORUM) [PMID 12226669]; THOC7 (CORUM) [PMID 12226669]; TRA2B (CORUM) [PMID 12226669]; TRIR (CORUM) [PMID 12226669]; TXNL4A (CORUM) [PMID 12226669]; U2AF1 (CORUM) [PMID 12226669]; U2AF2 (CORUM) [PMID 12226669]; U2SURP (CORUM) [PMID 12226669]; USP39 (CORUM) [PMID 12226669]; VIRMA (CORUM) [PMID 12226669]; WBP11 (CORUM) [PMID 12226669]; WTAP (CORUM) [PMID 12226669]; XAB2 (CORUM) [PMID 12226669]; ZNF207 (CORUM) [PMID 12226669].